arthrogryposis, renal dysfunction, and cholestasis 2
Mus musculus, Alliance of Genome Resources disease annotations

An arthrogryposis, renal dysfunction, and cholestasis that has material basis in homozygous or compound heterozygous mutation in VIPAS39 on 14q24.3.

Identifier: DOID:0111354
Synonyms: ARCS2
Parent terms: is a ARC syndrome
Evidence codes: IEA electronic annotation

Associated genes (1):
- Vipas39 (VPS33B interacting protein, apical-basolateral polarity regulator, spe-39 homolog): implicated via orthology, IEA based on VIPAS39 (Hsa)
